# cataract 1 multiple types

Organism: Rattus norvegicus
Source: Alliance of Genome Resources disease annotations
Evidence codes: IAGP association of genotype and phenotype; IEA electronic annotation

A cataract that has material basis in heterozygous mutation in the gene encoding the alpha-8 subunit of the gap junction protein (GJA8) on chromosome 1q21.

Associated genes (1):
- Gja8 (gap junction protein, alpha 8): implicated, IAGP PMID:18470322; IAGP (Gja8<m1Cub>) PMID:18470322 | implicated via orthology, IEA based on GJA8 (Hsa), Gja8 (Mmu)

Identifier: DOID:0110231
Synonyms: CAE1; CATARACT 1, MULTIPLE TYPES, WITH OR WITHOUT MICROCORNEA; Cataract, Duffy-Linked; Cataract, Zonular Pulverulent 1; CTRCT1; CZP
Parent terms: is a autosomal dominant disease; is a cataract
